# glutamyl-tRNA aminoacylation

Organism: Rattus norvegicus
Source: Gene Ontology annotations
Aspect: biological process
Evidence codes: IBA biological aspect of ancestor; IEA electronic annotation; ISO sequence orthology

The process of coupling glutamate to glutamyl-tRNA, catalyzed by glutamyl-tRNA synthetase. The glutamyl-tRNA synthetase is a class-I synthetase. The activated amino acid is transferred to the 2'-OH group of a glutamic acid-accetping tRNA. The 2'-O-aminoacyl-tRNA will ultimately migrate to the 3' position via transesterification.

Genes annotated directly (3):
- Ears2l1 (glutamyl-tRNA synthetase 2-like 1): involved in, IEA; IBA
- Eprs1 (glutamyl-prolyl-tRNA synthetase 1): involved in, IEA; ISO
- Gga2 (golgi associated, gamma adaptin ear containing, ARF binding protein 2): involved in, IEA; IBA

Identifier: GO:0006424
Parent terms: is a tRNA aminoacylation for protein translation
